SCRT1 (scratch family transcriptional repressor 1)
Homo sapiens, ChEA3 tissue library, circulatory

Content: genes co-expressed with the factor in samples of this tissue

Co-expressed genes (300):
GGTLC3 FTLP12 RP11-40F6.1 SLC7A5 WDR45 IGFL1P1 RBAK-RBAKDN DLX4 RHPN2 H4C10P YARS1 EPS8L2 KCNH8 AC013467.1 TRBV20OR9-2 RP11-403F21.4 CTAGE4 BHLHA9 RAB34 POLR3H RP11-402G3.5 AC114812.5 CRIPTOP7 MLF2 MARS1
B4GALNT1 PIP4K2C ARHGEF5 HKDC1 RP11-392E22.9 SACK1H ALOX12B KRT18 CT45A7 ITM2C C22orf42 RP11-536C10.17 CTD-2320J21.1 PSMD8 CTC-457E21.10 OR2W6P TFAP2A HOXC13 RESP18 RP13-492C18.2 VN1R35P ACY3 TBC1D3H NDUFB10P2 THAP5P1
CCDC184 GPR156 CTC-448F2.6 ZNF239 NME2 GPR158 PMM1 SLC26A10P GPR39 CBS SLC35H1 RP11-149F8.3 LBX1 CAMK2N2 AC108032.1 APLP1 CCL27 ABTB2 RP11-109N23.6 PDCD6 TAS2R38 DOCK3 APEH FBXL16 PPME1
RP13-644M16.1 CELSR3 FAM47C MCIDAS MANBAL AC016292.3 ABCA12 MAPK8IP1 ENTPD2 ITGA3 TMEM198 OTX1 AC006539.6 AHCY LRRC42 FBXO41 KRTAP2-4 CTAGE15 CCER2 MST1R PALM3 PIK3R2 RPS27P26 FTSJ1 GSS
CTD-2561J22.3 ANXA8 HSD17B10 PADI1 CDK5R2 TRIM43B DDR1 CHAT COPRS HRAS HCN2 VAX2 H2AB1 TMEM151A LRRC23 FAM156B TTC23L SDC4 APOOP4 COL26A1 RP11-571M6.15 INHBC TUFT1 CYP4F35P NEUROG2
COPS7A ANXA8L1 DNAI1 RP1-34B20.4 HES6 HAX1 PPFIA3 CCNE1 CHRM4 H2AJ TOM1L1 PLP2 TLCD1 PRMT5 ARHGEF34P KIRREL2 ERFE UBE2S ASPNAT ELK1 GFUS ASL TUBB8P7 ENTR1 SURF1
MROH2A OR2A7 RP11-173M1.5 CTD-2616J11.11 ADAMTSL5 RP5-875O13.7 KCNH3 CELSR2 AGPAT2 TPD52L2 EVPL SLC4A2 ATG13 TBC1D2 RAB19 PRDX5 CAPNS1 CLPTM1L CDK5 TNNT1 CACNG7 SYDE1 KAAG1 RRP9 CYBA
IRX2-DT PHF21B CDC25B ZNF727 TMX2 LHX1 GNG13 MRPL48P1 BAIAP2L1 MAPK8IP2 RPL8 TATDN2 SLC25A1 IL22RA1 EIF6 GRB7 POFUT1 CLDN1 SFN RIPPLY2 TADA3 NSUN5 NT5C HDAC3 RP11-807H22.5
CATSPERQ TMEM63C LRP5L TBCB PSG9 CH507-42P11.1 METTL27 CTPS1 CCDC74B CHD5 RP13-685P2.7 RP11-403I13.10 PLEKHN1 SYNGR3 CYP4F29P BRSK1 HORMAD1 CTD-2267D19.7 CTC-459F4.6 WWC1 TPI1 DDX27 ERGIC3 ATG101 FAM169A
DQX1 DRAP1 PEX5 ADORA1 SYCE3 UBE2Z GGT7 MT1DP RP11-392E22.5 MDH2 MTCH2 RP4-800M22.1 FGFBP1 CTD-2331H12.5 TSR2 STMN3 SH2D5 KRT16 ERI3 PYCR3 NFS1 UPK2 TERT SHBG PERM1
SMOX RIMS3 EXOC3 POLD2 PYGB CLCF1 RP1-228P16.1 ZIC2 GPT2 USP11 ACOT7 MAPKAPK3 PRR36 ADORA2B EMP3 TSEN34 AIFM1 TBC1D10A RIPK4 ATP6V1E1 ZNF256 IFT52 POLR2C ZDHHC4 SMARCD3
IRF3 ARID3C ITPA ARHGEF16 CENPB PDF NOP2 CAP1 IRX5 EGFR LSM4 SLC3A2 DVL1 PDXK TARS1 C1orf122 FOXL2 PABPC1L ACOT1 ASB13 AC079780.3 KRT8P2 ARHGEF35 FAM90A2P SH3BP1
